# proteinases

Organism: Homo sapiens
Source: Harmonizome dataset GeneRIF Biological Term Annotations
Set type: biological term
Association: gene-biological term associations from literature-supported statements describing functions of genes
Measurement: association by literature curation

Genes (28):
TGM2 PIGR ELANE LRP1 MMP13 MMP3 MMP9 IL6 IL6R DMP1 BMP1 SPINT1 SERPINB13 MMP10 FN1 PI3 ACE F2R SERPINA5 HYAL1 IGFBP5 CAMP LGMN IGFBP4 SERPINB3
CTSF SPINK5 CTSG
